CDX2 (caudal type homeobox 2)
Homo sapiens, ChEA3 tissue library, prostate

Content: genes co-expressed with the factor in samples of this tissue

Co-expressed genes (300):
CTC-484M2.1 ANKRD19P RPL5P9 RP11-10G12.2 GAGE1 RPL13AP6 HMGB1P1 DND1 RP11-434D2.9 RP11-542C16.2 DEGS2 RP11-983G14.3 RPS8P10 DNASE2 GS1-309P15.4 FIMP1 YWHAEP1 FOXH1 DHRS7B FAM133DP TBCAP3 SLC4A1APP1 CCDC34 RPSAP75 FIBP
RP11-290O12.1 THOC2 RP11-692M12.5 RPL23AP57 RP11-90O23.1 DBIL5P SUPT4H1 NR1I3 ST13P2 PTGDR2 MTND4P30 RP11-315D16.2 BRICD5 CTD-2090I13.3 RP11-734E19.1 RP4-785G19.2 RPL21P122 SRPK2P1 SLC13A1 RP11-345J4.5 SLA2 FRG1FP RP11-130L8.3 GP1BB AC091492.2
SPDYE7P SMDT1 RSPH9 TMEM223 MESD RMND5B DGCR6 RP11-48B14.1 P2RY11 CTC-260F20.3 STK16 CTC-479C5.12 EIF5B DALRD3 FAM110A SUN3 AC008686.1 SH2D7 LIN7B LL0XNC01-131B10.2 ZNF257 CCDC107 RPL13AP3 ZNF414 C17orf67
SHC1P2 RP11-691N7.6 MGC2752 SLC49A3 CTD-2192J16.22 CTU1 RPF2 KRTAP5-4 PSMD10P2 GINS2 SIX3 B3GNT4 RP11-234N17.1 METRN HMGN1P38 MIEN1 ARL14EP TM7SF2 EMILIN3 RP11-54D18.4 RP11-480O10.2 DPP6 EPN3 SNRNP35 RP1-296G17.3
FUZ BRD7P2 NPM1P4 RPL12P12 HMGB1P5 YBX1P1 LIPT2 RP11-334E6.2 RPL5P24 SLC39A4 MMAB COA8 ALKBH7 DGAT1 AIPL1 POLD4 ECE2 COPS6 GABBR2 GCC1 CABP7 RP11-66N5.2 TEKT3 GAGE12E ARID3A
QTGAL RPSAP69 RP11-354K4.1 ZNF428 PHKG1 TREX2 AL354828.1 CCL15 TIMM22 RP11-93O17.2 ALKBH4 RPL5P12 GBP1P1 SHCBP1L PIGM DNAJC17 JMJD8 BAIAP3 AC111200.2 RPL12P27 TIMM13 CCDC74BP1 FAM221B TRMT2A ARHGAP19-SLIT1
BNIP3P1 ENOX2 EIF2S2P2 CD72 TTLL2 RP11-443I9.1 FOXP3 RP11-36C20.1 GCDH RAD9A AC009950.1 RAB13 TRIM64 LSMEM2 MMP24 RP11-701I24.1 KNOP1P4 RPGRIP1 RP11-23E10.4 ST13P15 MNS1 RP11-113I24.1 TYW2 PPM1N AD000671.6
CWF19L2 SIL1 SNRNP48 PPP1R14D MXD3 KB-1027C11.4 TIMM8B OR7E14P RP11-24B13.2 MRGBP CCDC174 MIXL1 PIPSL PPP1R27 NKPD1 SLC25A48 TTC36 CSTL1 RP11-356M20.2 CRLF2 RP11-820K3.2 KLLN RPS26 MPV17L2 AC129778.2
CHST5 ZNF526 RP11-615I16.1 RNASEK-C17orf49 RPL23AP38 CIMIP2A RWDD4P2 SLC60A2P1 MED15P9 ITFG2 ST13P3 RPL12P42 DNAJC30 PURA HTATSF1P1 HMGN2P3 CTC-454I21.3 MGMT GGTA2P RP11-3B12.4 MYL10 DLEC1 CMB9-22P13.1 BCDIN3D ANAPC7
TRAPPC5 GPATCH1 RP11-21G15.1 RPL13A RP11-1081M5.3 NDUFS6 DNAJB12 HMGN1P14 ZNF771 HMGN1P37 PTRH1 NPB SRP72P1 NR2C2AP FRG1CP USP27X RP11-731J8.1 MEA1 ANKRD16 TIMM50 FDX2 SYT14 RPL12P13 GEMIN7 RP11-140L24.3
RP11-29H23.5 POLR3K TEX11 BOLA2 OR8B6P RP5-928E24.4 MRPS11 RP11-628J14.1 RPL13 HDDC2 KCTD19 LYPD4 RPL36 SLC5A2 EIF2S2P4 DMAC1 GRK4 FGF8 NAP1L6P CT45A2 FUT2BP NUFIP1P1 NENF PRR23C HAUS5
SPRY3 WDR55 AC004953.1 PTMAP1 NTMT1 RP11-43P5.1 PDILT ZNRD2 PRPF40A MTND6P4 ING2 OR8B7P EIF5AL1 PECR VCX3B IFT122 PCMTD1P7 GALNT9 SMC3 STAG3L4 CTD-2158P22.1 PTGIR CCDC59 CNTD1 SLC37A4
